GO term: cytoskeleton of presynaptic active zone
Species: Danio rerio
Database: Gene Ontology annotations
Description: The specialized cytoskeletal matrix of the presynaptic active zone. It has specialized functions in organizing synaptic events such as immobilisation or translocation of synaptic vesicles, and assembling active zone components. It is believed to form a molecular scaffold that organizes neurotransmitter release sites.
Identifier: GO:0048788
Synonyms: active zone cytomatrix; pre-synaptic cytoskeletal matrix assembled at active zones; presynaptic cytomatrix assembled at active zones; presynaptic cytoskeletal matrix; presynaptic cytoskeletal matrix assembled at active zones
Parent terms: is a cortical cytoskeleton; is a presynaptic cytoskeleton; part of presynaptic active zone cytoplasmic component
Aspect: cellular component
Evidence codes: IBA biological aspect of ancestor

Genes annotated directly (2):
- bsnb (bassoon (presynaptic cytomatrix protein) b): is active in, IBA
- pclob (piccolo presynaptic cytomatrix protein b): is active in, IBA
